REACTOME_SOMATIC_HYPERMUTATION_OF_IMMUNOGLOBULIN_GENES_BY_ERROR_PRONE_BASE_EXCISION_REPAIR_BER
Homo sapiens, MSigDB 2026.2.Hs, Reactome pathways

Somatic hypermutation of immunoglobulin genes by error-prone base excision repair (BER)

Exact source: R-HSA-9968297

Members (19):
- RPS27A (ribosomal protein S27a)
- UNG (uracil DNA glycosylase)
- MAD2L2 (mitotic arrest deficient 2 like 2)
- RFC5 (replication factor C subunit 5)
- UBB (ubiquitin B)
- POLI (DNA polymerase iota)
- APEX2 (apurinic/apyrimidinic endodeoxyribonuclease 2)
- RFC3 (replication factor C subunit 3)
- POLD2 (DNA polymerase delta 2, accessory subunit)
- RFC2 (replication factor C subunit 2)
- REV1 (REV1 DNA directed polymerase)
- RFC1 (replication factor C subunit 1)
- REV3L (REV3 like, DNA directed polymerase zeta catalytic subunit)
- PCNA (proliferating cell nuclear antigen)
- POLH (DNA polymerase eta)
- RFC4 (replication factor C subunit 4)
- UBC (ubiquitin C)
- POLD3 (DNA polymerase delta 3, accessory subunit)
- UBA52 (ubiquitin A-52 residue ribosomal protein fusion product 1)
